Organism: Dictyostelium discoideum
Source: Gene Ontology annotations
Aspect: biological process
Evidence codes: IBA biological aspect of ancestor; IEA electronic annotation; ISS sequence or structural similarity

Genes annotated directly (1):
- vps41 (7-fold repeat in clathrin and VPS proteins repeat-containing protein): acts upstream of or within, ISS

Genes annotated directly: involved in, IBA (5):
- fam45 (FAM45 family protein)
- vps24 (SNF7 family protein)
- vps2A (SNF7 family protein)
- vps2B (SNF7 family protein)
- vps46 (SNF7 family protein)

Genes annotated directly: involved in, IEA (20):
ap1b1, ap1s1, ap1s2, ap2a1-1, ap2a1-2, ap2s1, ap3d1, ap3s1, ap4b1, ap4s1, arl8, cog2, DDB_G0268034, DDB_G0289029, fia, sec61a, sec61g, spiA, tsg101, vps35

Further genes annotated to more specific terms (235):
arrJ, mon1, nup62, nup133, DDB_G0279693, DDB_G0291406, arl1, syn1B, pex12, apm2, ipo13A, DDB_G0285711, rab1B, npl4, rab32A, syn16A, DDB_G0283011, syn1A, vps8, rabF1-1, DDB_G0281747, scfd2, sec13, tom1, arfA,
timm16, nup98, xpo6, srp54, arl5, vps37, DDB_G0284133, arrH, vps11, DDB_G0277993, DDB_G0269860, pex14, snpC, copA, vps26l, vps28, DDB_G0269052, copB2, DDB_G0276239, nup85, DDB_G0279285, DDB_G0278443, DDB_G0292818, ranB, pex3,
vps33, DDB_G0286703, dnajc19, nup54, pex4, tnpo, nsfA, grpA, snpA, DDB_G0272318, apm4, romo1, syn16B, DDB_G0269502, DDB_G0271044, DDB_G0286541, DDB_G0278973, rab18, alxA, DDB_G0275331, DDB_G0278271, fray2, xpo4, DDB_G0276413, xpo7,
DDB_G0279731, DDB_G0286513, DDB_G0268116, syn10, sec24l, vps18, rab21, vps22, nup107, accA, DDB_G0283745, nup155, empC, bcs1lB, ipo4, cog3, rabP, ap1g1, DDB_G0285113, chcA, timm17, scfd1, DDB_G0290827, DDB_G0270196, arrA,
DDB_G0280143, DDB_G0282241, vps16, DDB_G0272746, sec23, clc, rab14, srp14-2, ap3b-2, rabF1-2, tom40, arrF, DDB_G0269368, exoc6, cln5, lvsB, pex19, rab5B, proB, empA, DDB_G0276319, proA, ipo13B, empB, grpE,
rab1E, rabU, apm3, DDB_G0285365, rabW, sarA, DDB_G0291838, phg1a, DDB_G0272200, pldG, vps39, DDB_G0292878, aarA, DDB_G0288073, rab1D, DDB_G0268246, rabY, DDB_G0273149, vti1A, sec61b, sec24, rab32C, DDB_G0276007, DDB_G0292886, ap4e1,
tstD, rab7A, DDB_G0287543, DDB_G0283855, xpo5, pex10, rab1A, tom7, pex5, arrE, arrC, DDB_G0283001, rab24, DDB_G0274915, DDB_G0269546, cpras1, ranA, rabS, DDB_G0272294, cnrP, DDB_G0279045, nutf2, rab32B, syn7B, vps26,
vps45, DDB_G0292332, rsmM, syn7A, rabJ, arrL, xpo1, DDB_G0282017, phg1b, srpR, rabC, arrD, apm1, DDB_G0291892, pex7, DDB_G0268790, srp14-1, sarB, DDB_G0279039, DDB_G0283865, vps36, sec31, pex6, vinA, vps25,
nup93, DDB_G0282215, copG, copZ1, DDB_G0273595, copB, cpras2, DDB_G0279477, arrK, pex1, rabA, rab11C, pex13, bcs1lA, tmem167, arfrp1, syn5, rab11B, rab5A, sec1, fray1, DDB_G0291650, DDB_G0293086, syn8B, DDB_G0289571,
alrA, cog7, vps15, DDB_G0276109, rab6, calA, ap3b-1, arrB, pex2, DDB_G0292694

GO term: protein transport
The directed movement of proteins into, out of or within a cell, or between cells, by means of some agent such as a transporter or pore.
Identifier: GO:0015031
Parent terms: is a transport; is a intracellular protein localization; is a establishment of protein localization
Child terms with annotated genes: intracellular protein transport (220); protein secretion (19); protein import (1); retrograde protein transport, ER to cytosol (4); Golgi to plasma membrane protein transport (3); protein transmembrane transport (31)
